# basophil chemotaxis

Organism: Homo sapiens
Source: Gene Ontology annotations
Aspect: biological process
Evidence codes: IDA direct assay

The movement of a basophil in response to an external stimulus.

Genes annotated directly (1):
- VEGFA (vascular endothelial growth factor A): involved in, IDA PMID:17082651

Identifier: GO:0002575
Parent terms: is a granulocyte chemotaxis
